# familial nephrotic syndrome

Organism: Homo sapiens
Source: DISEASES (Jensen lab), knowledge channel; confidence from 1 to 5

A nephrotic syndrome that has material basis in genetic mutations.

Genes annotated directly: confidence 5, MedlinePlus (5):
- LAMB2 (laminin subunit beta 2)
- NPHS1 (NPHS1 adhesion molecule, nephrin)
- NPHS2 (NPHS2 stomatin family member, podocin)
- PLCE1 (phospholipase C epsilon 1)
- WT1 (WT1 transcription factor)

Identifier: DOID:2590
Synonyms: CNF; congenital nephrosis; congenital nephrotic syndrome; genetic nephrotic syndrome; hereditary nephrotic syndrome; hereditary nephrotic syndromes
Parent terms: is a monogenic disease; is a nephrotic syndrome
